Compound: Penconazole
Species: Homo sapiens
Database: DSigDB
Evidence: PubChem bioassay activity

Targets (6):
- AR (androgen receptor): Potency 43.6412 uM; Potency 54.4827 uM; AR Potency (uM) 57.711 uM
- CYP19A1 (cytochrome P450 family 19 subfamily A member 1): Potency 12.1972 uM
- ESR1 (estrogen receptor 1): Potency 48.5577 uM; Ratio Potency (uM) 52.8725 uM; Potency 54.941 uM; ER Potency (uM) 58.829 uM
- NFE2L2 (NFE2 like bZIP transcription factor 2): Ratio Potency (uM) 32.4533 uM
- NR1H4 (nuclear receptor subfamily 1 group H member 4)
- NR3C1 (nuclear receptor subfamily 3 group C member 1): Potency 48.9662 uM
